# positive regulation of skeletal muscle fiber differentiation

Organism: Gallus gallus
Source: Gene Ontology annotations
Aspect: biological process
Evidence codes: IMP mutant phenotype; ISS sequence or structural similarity

Any process that activates or increases the frequency, rate or extent of skeletal muscle fiber differentiation.

Genes annotated directly (2):
- RBM24 (RNA binding motif protein 24): involved in, ISS
- WNT4 (Wnt family member 4): involved in, IMP (occurs in fast muscle tissue) PMID:17879321

Identifier: GO:1902811
Synonyms: up regulation of skeletal muscle fiber differentiation; up-regulation of skeletal muscle fiber differentiation; upregulation of skeletal muscle fiber differentiation
Parent terms: is a positive regulation of myotube differentiation; is a regulation of skeletal muscle fiber differentiation; is a positive regulation of skeletal muscle cell differentiation
Regulates: positively regulates skeletal muscle fiber differentiation
